# potassium channel complex

Organism: Bos taurus
Source: Gene Ontology annotations
Aspect: cellular component
Evidence codes: IEA electronic annotation; ISS sequence or structural similarity

An ion channel complex through which potassium ions pass.

Genes annotated directly (3):
- KCNAB1 (potassium voltage-gated channel subfamily A regulatory beta subunit 1): part of, ISS
- KCNAB2 (potassium voltage-gated channel subfamily A regulatory beta subunit 2): part of, ISS
- KCNK1 (potassium two pore domain channel subfamily K member 1): part of, ISS

Genes annotated directly: part of, IEA (5):
KCNA5, CCDC51, KCNK4, KCNQ1, AKAP9

Further genes annotated to more specific terms (60):
ABCB8 ABCC8 CALM2 CNTNAP2 DPP10 DPP6 GRIK4 GRIK5 HCN1 HCN2 HCN3 HCN4 KCNA1 KCNA10 KCNA2 KCNA3 KCNA4 KCNA6 KCNA7 KCNB1 KCNB2 KCNC1 KCNC2 KCNC3 KCNC4
KCND1 KCND2 KCND3 KCNF1 KCNG1 KCNG2 KCNG3 KCNG4 KCNH1 KCNH2 KCNH5 KCNIP3 KCNIP4 KCNJ2 KCNJ3 KCNJ5 KCNJ9 KCNMA1 KCNMB1 KCNMB2 KCNMB4 KCNQ2 KCNQ3 KCNQ4 KCNQ5
KCNS1 KCNS2 KCNS3 KCNV1 KCNV2 LRRC26 LRRC38 LRRC55 STX1A VAMP2

Identifier: GO:0034705
Parent terms: is a cation channel complex
Child terms with annotated genes: voltage-gated potassium channel complex (61); inward rectifying potassium channel (1); kainate selective glutamate receptor complex (2); mitochondrial ATP-gated potassium channel complex (2)
